PBMC-L1-natural Killer Cell
Homo sapiens, Enrichr library Azimuth 2023

Set type: marker genes of a cell type
Resource: https://azimuth.hubmapconsortium.org/

Genes (9):
PRF1 KLRF1 TYROBP CST7 GZMB KLRD1 GNLY CD247 FCER1G
